Organism: Homo sapiens
Source: Harmonizome dataset HMDB Metabolites of Enzymes
Set type: metabolite
Association: protein-metabolite associations by manual literature curation
Measurement: association by literature curation

Genes (30):
APOC2, CEL, CES1, CPT1A, CPT1B, CPT2, DGAT1, DGAT2, GPAT3, LIPA, LIPC, LIPE, LIPF, LIPG, LPL, MGLL, MOGAT1, MOGAT2, MOGAT3, MTTP, P4HB, PLB1, PLIN4, PNLIP, PNLIPRP1,
PNLIPRP2, PNLIPRP3, PNPLA2, PNPLA3, PNPLA4

Set: TG(16:1(9Z)/16:1(9Z)/18:1(9Z))[iso3]
Link: http://www.hmdb.ca/metabolites/HMDB05433
